Compound: amoxicillin
Species: Homo sapiens
Database: DSigDB
Evidence: text mining of abstracts

Genes named with it (26):
- BBS9 (Bardet-Biedl syndrome 9): PMID 20715139, 23383500, 21680260, 21690072, 22562818
- REG3A (regenerating family member 3 alpha): PMID 21612831, 22202968, 23988718, 22956023, 22868745, 23449829
- SNRPB (small nuclear ribonucleoprotein polypeptides B and B1): PMID 21974848, 21767911, 24334901, 20307930, 19773120, 20555211
- SLC7A1 (solute carrier family 7 member 1): PMID 24008007, 20470918, 23017252, 22823142, 24724472, 21073606
- PLXNA3 (plexin A3): PMID 25005651, 22786861, 20337118, 21124718, 23674150, 23340550
- CYLD (CYLD lysine 63 deubiquitinase): PMID 20880563, 20854475, 22337978, 22491692, 21353487, 22056377
- CSF2 (colony stimulating factor 2): PMID 22126282, 20146981, 21553474, 20802367, 23529866
- CYP2C8 (cytochrome P450 family 2 subfamily C member 8): PMID 22103045, 20195646, 20559522, 24599773, 20533108, 21632579
- ACACA (acetyl-CoA carboxylase alpha): PMID 22382192, 21162906, 24224496, 24237427, 22561623
- DHDDS (dehydrodolichyl diphosphate synthase subunit): PMID 20854475, 23508430, 23073519, 21400083, 23622882, 21491062
- REM1 (RRAD and GEM like GTPase 1): PMID 24871975, 22209695, 20181912, 24622437, 24288030
- CD8A (CD8 subunit alpha): PMID 19699671, 20121757, 23535091, 20889530, 19915068
- KSR1 (kinase suppressor of ras 1): PMID 22876604, 20420161, 22656303, 21871782, 22406312, 20670443
- CSH1 (chorionic somatomammotropin hormone 1): PMID 21740830, 24265953, 21343456, 22578763, 21429682, 21910891
- IL6 (interleukin 6): PMID 23964142, 20878012, 20878012, 22126282, 20308375
- EFEMP2 (EGF-like fibulin extracellular matrix protein 2): PMID 23967802, 24067478, 22990963, 20542902, 22980776, 21121383
- SLC9A6 (solute carrier family 9 member A6): PMID 23540202, 23302786, 21263054, 21563611, 19822479, 24394205
- ST11 (suppression of tumorigenicity 11 (pancreas)): PMID 21131324, 21940650, 23514904, 24595207, 23894478
- AMBP (alpha-1-microglobulin/bikunin precursor): PMID 22782199, 23107243, 21788542, 23469239, 24553609, 23166796
- BID (BH3 interacting domain death agonist): PMID 22469449, 23305083, 21740452, 22284248, 21593719, 21118735
- VIM (vimentin): PMID 21549572, 23964748, 23988718, 22956023, 23449829, 24574283
- SERPINF2 (serpin family F member 2): PMID 22935381, 22690752, 24374454, 24335956, 20569667, 23725012
- SUMF2 (sulfatase modifying factor 2): PMID 24731757, 25035165, 19892478, 21733965, 21752830, 21131324
- MOXD1 (monooxygenase DBH like 1): PMID 23508430, 21400083, 22382192, 21162906, 21617313, 24224496
- CCL7 (C-C motif chemokine ligand 7): PMID 24727003, 22594260, 25076728, 23110798, 21036573, 21359143
- ATP4A (ATPase H+/K+ transporting subunit alpha): PMID 24637473, 21346353, 23253473, 22820908, 23616223, 24914324
